microRNA set: ribosomal large subunit binding
Species: Homo sapiens
Database: miEAA, miRPathDB GO Molecular function mature

microRNAs (8):
hsa-miR-125a-5p hsa-miR-374b-3p hsa-miR-302b-5p hsa-miR-3908 hsa-miR-5689 hsa-miR-548c-3p hsa-miR-92a-3p hsa-miR-302d-5p
